negative regulation of DNA binding
Bos taurus, Gene Ontology annotations

Any process that stops or reduces the frequency, rate or extent of DNA binding. DNA binding is any process in which a gene product interacts selectively with DNA (deoxyribonucleic acid).

Identifier: GO:0043392
Synonyms: down regulation of DNA binding; down-regulation of DNA binding; downregulation of DNA binding
Parent terms: is a negative regulation of binding; is a regulation of DNA binding
Aspect: biological process
Evidence codes: ISS sequence or structural similarity

Genes annotated directly (1):
- HMGA2 (high mobility group AT-hook 2): involved in, ISS
